microRNA set: TRIM5
Species: Homo sapiens
Database: miEAA, miRTarBase mature

microRNAs (16):
hsa-miR-3689b-5p hsa-miR-3689f hsa-miR-218-5p hsa-miR-548u hsa-miR-8070 hsa-let-7a-5p hsa-miR-3161 hsa-miR-3689e hsa-miR-190a-5p hsa-miR-599 hsa-miR-190b-5p hsa-miR-8087 hsa-miR-7161-5p hsa-miR-3689a-5p hsa-miR-4712-3p hsa-miR-539-5p
